Organism: Homo sapiens
Source: miEAA, miRTarBase mature

microRNAs (12):
hsa-miR-3175, hsa-miR-6889-5p, hsa-miR-6777-5p, hsa-miR-19b-3p, hsa-miR-1913, hsa-miR-4749-5p, hsa-miR-324-3p, hsa-miR-4706, hsa-miR-19a-3p, hsa-miR-4781-5p, hsa-miR-335-5p, hsa-miR-18a-3p

microRNA set: HIC1
